# PMC8321895-41375 2020 779 MOESM4 ESM.xlsx-marker genes-TAL2 TAL2

Organism: Homo sapiens
Source: Enrichr library Rummagene transcription factors
Set type: gene sets mined from supplementary tables of open-access papers
Resource: https://rummagene.com/

Genes (62):
- EPB41L4A (erythrocyte membrane protein band 4.1 like 4A)
- RORC (RAR related orphan receptor C)
- KIAA1217 (KIAA1217)
- TFAP2C (transcription factor AP-2 gamma)
- CADM4 (cell adhesion molecule 4)
- TRIB2 (tribbles pseudokinase 2)
- MST1R (macrophage stimulating 1 receptor)
- PC (pyruvate carboxylase)
- PLXDC1 (plexin domain containing 1)
- CD8A (CD8 subunit alpha)
- CD6 (CD6 molecule)
- PRKAA2 (protein kinase AMP-activated catalytic subunit alpha 2)
- USP20 (ubiquitin specific peptidase 20)
- TP53I11 (tumor protein p53 inducible protein 11)
- ALDH1A2 (aldehyde dehydrogenase 1 family member A2)
- KLHL32 (kelch like family member 32)
- WWC1 (WW and C2 domain containing 1)
- GPR17 (G protein-coupled receptor 17)
- BOLL (boule RNA binding protein)
- GALM (galactose mutarotase)
- TMEM38B (transmembrane protein 38B)
- OSBPL5 (oxysterol binding protein like 5)
- KREMEN2 (kringle containing transmembrane protein 2)
- TAL2 (TAL bHLH transcription factor 2)
- PLA2G2C (phospholipase A2 group IIC)
- LRRC28 (leucine rich repeat containing 28)
- SYT7 (synaptotagmin 7)
- HNRNPLL (heterogeneous nuclear ribonucleoprotein L like)
- KLC2 (kinesin light chain 2)
- PRR15 (proline rich 15)
- SYT1 (synaptotagmin 1)
- BMERB1 (bMERB domain containing 1)
- DEFB1 (defensin beta 1)
- FZD9 (frizzled class receptor 9)
- DRAXIN (dorsal inhibitory axon guidance protein)
- PLEKHH2 (pleckstrin homology, MyTH4 and FERM domain containing H2)
- FAM149A (family with sequence similarity 149 member A)
- SCN2A (sodium voltage-gated channel alpha subunit 2)
- KLHL3 (kelch like family member 3)
- CBR1 (carbonyl reductase 1)
- PAX9 (paired box 9)
- FRMD5 (FERM domain containing 5)
- EPHA3 (EPH receptor A3)
- HUNK (hormonally up-regulated Neu-associated kinase)
- ADGRG1 (adhesion G protein-coupled receptor G1)
- LRRC14B (leucine rich repeat containing 14B)
- PLLP (plasmolipin)
- ASPDH (aspartate dehydrogenase domain containing)
- CHN1 (chimerin 1)
- OBSCN (obscurin, cytoskeletal calmodulin and titin-interacting RhoGEF)
- CEND1 (cell cycle exit and neuronal differentiation 1)
- KIAA1671 (KIAA1671)
- PRKCZ (protein kinase C zeta)
- PCSK5 (proprotein convertase subtilisin/kexin type 5)
- RASSF6 (Ras association domain family member 6)
- SACK1H (scaffolding CK1 anchoring protein H)
- FBXO2 (F-box protein 2)
- CELSR1 (cadherin EGF LAG seven-pass G-type receptor 1)
- GPM6A (glycoprotein M6A)
- AIF1L (allograft inflammatory factor 1 like)
- CNIH2 (cornichon family AMPA receptor auxiliary protein 2)
- CFAP20DC (CFAP20 domain containing)

Study: PMC8321895
